Organism: Homo sapiens
Source: miEAA, miRPathDB GO Biological process mature

microRNAs (1):
hsa-miR-151a-5p

microRNA set: regulation of telomerase RNA localization to Cajal body
